# autosomal dominant nonsyndromic deafness 41

Organism: Rattus norvegicus
Source: Rat Genome Database disease ontology annotations
Evidence codes: ISO sequence orthology; ISS sequence or structural similarity

An autosomal dominant nonsyndromic deafness that is characterized by postlingual onset with flat progressive hearing loss and has material basis in autosomal dominant inheritance of heterozygous mutation in the purinergic receptor P2X 2 gene (P2RX2) on chromosome 12q24.

Genes annotated directly (1):
- P2rx2 (purinergic receptor P2X 2): ISO from CTD; ISO from OMIM; ISO from ClinVar PMID:23345450; 1 more

Identifier: DOID:0110567
Synonyms: autosomal dominant deafness 41; AUTOSOMAL DOMINANT NONSYNDROMIC HEARING LOSS 41; DFNA41; P2RX2-related condition
Parent terms: is a autosomal dominant nonsyndromic deafness
